Set: MP:0002764 short tibia
Species: Mus musculus
Database: Enrichr library MGI Mammalian Phenotype 2017
Set type: genes associated with a phenotype

Genes (137):
Adamtsl5, Adgrf5, Ahsg, Akap11, Aktip, Alx4, Ankrd27, Arid5b, Atn1, Atp2b1, Atp6v0d1, Bbs5, Bicdl1, Btbd9, Cbfb, Ccdc33, Cd44, Cfap69, Chd2, Chpf, Col2a1, Col9a2, Comp, Csgalnact1, Ctsk,
Cyp27b1, Ddr2, Dnase1l2, Dym, Ebf2, Egr1, Egr2, Elmod1, Epdr1, Esr1, Evc, Evc2, Ewsr1, Fam20a, Fbn1, Fbxl22, Fgf18, Fgf9, Fgfr1, Fgfr3, Flnb, Fmn1, Galnt17, Gdf5, Gfpt1,
Ghr, Gli2, Hells, Hook3, Hpse, Iah1, Ift172, Igfbp3, Ihh, Inpp4b, Irs1, Itga10, Klf7, Lgmn, Lnpk, Lrrk1, Mapkapk2, Matn3, Mbd5, Med25, Mex3c, Mir140, Mir92-1, Mmp9, Msx2,
Mxra7, Nabp2, Nfxl1, Nppc, Npr2, Nrxn1, Nxn, Pacs2, Pappa2, Pcdh18, Penk, Ggt1, Phex, Phospho1, Pitx1, Pkdcc, Postn, Ppib, Prdm4, Prkg2, Prodh, Prpsap2, Prrx1, Pthlh, Rcan2,
Retreg3, Rnf10, Ror2, Rpl38, Rsf1, Rspo2, Scube2, Septin5, Setd2, Sh3bp2, Sh3gl2, Sh3pxd2b, Shh, Slc29a1, Slc39a14, Slc40a1, Spata6, Spred2, Sptbn2, Ssbp2, Stxbp5l, Tbx4, Thra, Thrb, Tmem256,
Tnfsf11, Ttc28, Ube2g1, Ube2j1, Ube3c, Vdr, Vkorc1, Wnt10a, Wnt5b, Ypel3, Zbtb16, Zscan10
